GRIK1 (Homo sapiens): relations recorded in MSigDB transcription factor motif sets

GRIK1 has its expression controlled by DBP; E2F1; EBF2; FOXA1; HMGA1; HNF1A; HSF1; HSF2; MEF2A; MEIS1; OR5I1; PAX4; SP1; STAT1.